GO term: regulation of cholesterol transport
Species: Macaca mulatta
Database: Gene Ontology annotations
Description: Any process that modulates the frequency, rate or extent of the directed movement of cholesterol into, out of or within a cell, or between cells, by means of some agent such as a transporter or pore.
Identifier: GO:0032374
Parent terms: is a regulation of sterol transport
Regulates: regulates cholesterol transport
Child terms with annotated genes: regulation of cholesterol efflux (28); negative regulation of cholesterol transport (8); positive regulation of cholesterol transport (29); regulation of intracellular cholesterol transport (8); regulation of cholesterol import (3); regulation of reverse cholesterol transport (1)
Aspect: biological process
Evidence codes: IEA electronic annotation

Genes annotated directly: involved in, IEA (5):
APOA4, APOC1, GSK3B, OSBPL6, VAPA

Further genes annotated to more specific terms (42):
- SCP2 (sterol carrier protein 2)
- PON1 (paraoxonase 1)
- ABCA1 (ATP binding cassette subfamily A member 1)
- ZDHHC8 (zinc finger DHHC-type palmitoyltransferase 8)
- LDLRAP1 (low density lipoprotein receptor adaptor protein 1)
- LIPG (lipase G, endothelial type)
- APOC1A
- ABCA12 (ATP binding cassette subfamily A member 12)
- APOA1 (apolipoprotein A1)
- EGF (epidermal growth factor)
- GPS2 (G protein pathway suppressor 2)
- MAPK3 (mitogen-activated protein kinase 3)
- NR1H2 (nuclear receptor subfamily 1 group H member 2)
- ANXA2 (annexin A2)
- ADIPOQ (adiponectin, C1Q and collagen domain containing)
- TTC39B (tetratricopeptide repeat domain 39B)
- CETP (cholesteryl ester transfer protein)
- LOC699486 (liver carboxylesterase 1)
- ABCB4 (ATP binding cassette subfamily B member 4)
- PTCH1 (patched 1)
- PCSK9 (proprotein convertase subtilisin/kexin type 9)
- ARV1 (ARV1 homolog, fatty acid homeostasis modulator)
- SIRT1 (sirtuin 1)
- MPO (myeloperoxidase)
- ABCA8 (ATP binding cassette subfamily A member 8)
- F6ZRF7
- PLTP (phospholipid transfer protein)
- NR1H3 (nuclear receptor subfamily 1 group H member 3)
- ABCA2 (ATP binding cassette subfamily A member 2)
- NUS1 (NUS1 dehydrodolichyl diphosphate synthase subunit)
- APOA2 (apolipoprotein A2)
- EEPD1 (endonuclease/exonuclease/phosphatase family domain containing 1)
- SHH (sonic hedgehog signaling molecule)
- ABCA5 (ATP binding cassette subfamily A member 5)
- ABCA13 (ATP binding cassette subfamily A member 13)
- TREM2 (triggering receptor expressed on myeloid cells 2)
- ABCA3 (ATP binding cassette subfamily A member 3)
- NAXE (NAD(P)HX epimerase)
- APOE (apolipoprotein E)
- TMEM97 (transmembrane protein 97)
- ABCG4 (ATP binding cassette subfamily G member 4)
- ABCG1 (ATP binding cassette subfamily G member 1)
